Elevated circulating creatine kinase MM isoform concentration
Homo sapiens, Human Phenotype Ontology gene annotations

The concentration of creatine kinase MM isoform in the blood circulation is above the upper limit of normal.

Identifier: HP:0032234
Synonyms: Elevated creatine kinase M-type concentration; Elevated creatine kinase M-type level; Elevated creatine kinase M-type level in blood; Increased circulating CK MM isoform; Increased creatine kinase M-type concentration; Increased creatine kinase M-type level
Parent terms: is a Abnormal circulating creatine kinase activity

Genes with this phenotype in their diseases (1):
- AHCY (adenosylhomocysteinase): hypermethioninemia with deficiency of S-adenosylhomocysteine hydrolase (OMIM:613752, 1/1)

Genes in whose patients this phenotype was looked for and not seen (1):
- MSL2 (MSL complex subunit 2): Karayol-Borroto-Haghshenas neurodevelopmental syndrome (OMIM:620985, 0/1)
